Organism: Rattus norvegicus
Source: Rat Genome Database disease ontology annotations
Evidence codes: ISO sequence orthology

Genes annotated directly (4):
- Il1a (interleukin 1 alpha): ISO from CTD PMID:7979221
- Il6 (interleukin 6): ISO from CTD PMID:7979221
- Il1b (interleukin 1 beta): ISO from CTD PMID:7979221
- Tnf (tumor necrosis factor): ISO from CTD PMID:7979221

Disease: HIV Wasting Syndrome
Involuntary weight loss of greater than 10 percent associated with intermittent or constant fever and chronic diarrhea or fatigue for more than 30 days in the absence of a defined cause other than HIV infection. A constant feature is major muscle wasting with scattered myofiber degeneration. A variety of etiologies, which vary among patients, contributes to this syndrome. (From Harrison's Principles of Internal Medicine, 13th ed, p1611).
Identifier: DOID:9000540
Synonyms: AIDS Wasting Syndrome; HIV Wasting Disease; Slim Disease
Parent terms: is a syndrome; is a human immunodeficiency virus infectious disease; is a Wasting Syndrome
